Organism: Homo sapiens
Source: Gene Ontology annotations
Aspect: biological process
Evidence codes: IMP mutant phenotype; ISS sequence or structural similarity

Genes annotated directly (2):
- RIPOR1 (RHO family interacting cell polarization regulator 1): involved in, IMP PMID:25588844
- RIPOR2 (RHO family interacting cell polarization regulator 2): involved in, IMP PMID:23241886; ISS

GO term: negative regulation of Rho guanyl-nucleotide exchange factor activity
Any process that stops, prevents or reduces the frequency, rate or extent of Rho guanyl-nucleotide exchange factor activity.
Identifier: GO:2001107
Synonyms: negative regulation of Rho guanine nucleotide exchange factor; negative regulation of RhoGEF
Parent terms: is a negative regulation of guanyl-nucleotide exchange factor activity
